Organism: Gallus gallus
Source: Gene Ontology annotations
Aspect: biological process
Evidence codes: IEA electronic annotation

Genes annotated directly: involved in, IEA (5):
- NOTCH2 (notch 2)
- NOTCH1 (notch 1)
- MYOCD (myocardin)
- SIRT1 (sirtuin 1)
- OLFM2 (olfactomedin 2)

Further genes annotated to more specific terms (5):
- CTH (cystathionine gamma-lyase)
- GPER1 (G protein-coupled estrogen receptor 1)
- KIT (KIT proto-oncogene, receptor tyrosine kinase)
- SHH (sonic hedgehog)
- SOD2 (superoxide dismutase 2, mitochondrial)

GO term: positive regulation of smooth muscle cell differentiation
Any process that activates or increases the frequency, rate or extent of smooth muscle cell differentiation.
Identifier: GO:0051152
Synonyms: up regulation of smooth muscle cell differentiation; up-regulation of smooth muscle cell differentiation; upregulation of smooth muscle cell differentiation
Parent terms: is a positive regulation of muscle cell differentiation; is a regulation of smooth muscle cell differentiation
Regulates: positively regulates smooth muscle cell differentiation
Child terms with annotated genes: positive regulation of vascular associated smooth muscle cell differentiation (4); positive regulation of ureter smooth muscle cell differentiation (1); positive regulation of kidney smooth muscle cell differentiation (1)
